DOV-216303
Homo sapiens, Probes & Drugs

Targets (6):
- SLC6A4 (solute carrier family 6 member 4): biochemical pActivity 7.23
- SLC6A2 (solute carrier family 6 member 2): biochemical pActivity 7.41
- SLC6A3 (solute carrier family 6 member 3): biochemical pActivity 7.37
- CYP3A4 (cytochrome P450 family 3 subfamily A member 4): biochemical pActivity 5.06
- CYP2D6 (cytochrome P450 family 2 subfamily D member 6 (gene/pseudogene)): biochemical pActivity 5.15
- KCNH2 (potassium voltage-gated channel subfamily H member 2): biochemical pActivity 4.68
